Organism: Mus musculus
Source: Enrichr library MGI Mammalian Phenotype 2017
Set type: genes associated with a phenotype

Genes (14):
- Pdgfrb (platelet derived growth factor receptor, beta polypeptide)
- Dcc (DCC netrin 1 receptor)
- Apaf1 (apoptotic peptidase activating factor 1)
- Fadd (Fas associated via death domain)
- Casp7 (caspase 7)
- Trp53 (transformation related protein 53)
- Rassf5 (Ras association (RalGDS/AF-6) domain family member 5)
- Dap3 (death associated protein 3)
- Ccdc80 (coiled-coil domain containing 80)
- Casp3 (caspase 3)
- Ddit3 (DNA-damage inducible transcript 3)
- Sh3glb1 (SH3-domain GRB2-like B1 (endophilin))
- Bub1 (BUB1, mitotic checkpoint serine/threonine kinase)
- Taf4 (TATA-box binding protein associated factor 4)

Gene list: MP:0013502 decreased fibroblast apoptosis
